Set: TSG101
Species: Homo sapiens
Database: Harmonizome dataset Pathway Commons Protein-Protein Interactions
Description: tumor susceptibility 101. The protein encoded by this gene belongs to a group of apparently inactive homologs of ubiquitin-conjugating enzymes. The gene product contains a coiled-coil domain that interacts with stathmin, a cytosolic phosphoprotein implicated in tumorigenesis. The protein may play a role in cell growth and differentiation and act as a negative growth regulator. In vitro steady-state expression of this tumor susceptibility gene appears to be important for maintenance of genomic stability and cell cycle regulation. Mutations and alternative splicing in this gene occur in high frequency in breast cancer and suggest that defects occur during breast cancer tumorigenesis and/or progression. [provided by RefSeq, Jul 2008] (NCBI Entrez Gene Database, 7251)
Link: http://www.ncbi.nlm.nih.gov/gene/7251
Set type: interacting protein
Association: protein-protein associations from low-throughput or high-throughput protein-protein interaction data
Measurement: association by data aggregation

Genes (1287):
RUVBL1, SH3PXD2B, AP3S1, SHROOM3, CDK9, CCT8, UBE2S, GGA3, GTF2I, UPF1, BAZ1A, XRCC6, EIF2S2, HSP90AA1, SEC23A, YEATS4, RPS6KA1, TAOK1, NF1, BLM, ARFIP1, ACAP2, CAND1, SRP54, PKN2,
SYNJ1, CALM1, TRIP12, DDX3X, EGFR, RACK1, EIF2B4, USP48, CLP1, CEP170, PPP2R2A, TAB1, PIK3R4, LYN, EPB41L2, DHX9, COPZ1, SCAMP3, SMC3, CPSF1, RHOF, PLK1, CCNT1, WRNIP1, AKAP9,
PARVA, KIF2C, TUBG1, ENAH, RRAS, HTATSF1, ARFGEF1, SMARCA5, NUCLEOLIN, NCSTN, VPS52, SF3A3, DOCK4, NF2, OSBP, SEC61B, HNRNPUL1, MED12, VPS37D, DOP1B, VAMP3, CLASP1, RPL36, RALB, RPL8,
PARP1, DNM1L, YBX3, SPINDOC, ELMO3, SUMO1, INTS8, HACD3, SART1, CUL1, KIFBP, CLCN7, ADNP, TRIM28, ZW10, RABL2A, LRSAM1, COPG1, EIF2D, BRD8, KIF21A, SCYL2, KNL1, RING1, RAVER1,
API5, RAP2B, DDX17, CDC27, TBC1D17, HELLS, WDR12, SNW1, CHD8, TP53, SNX3, CCT6A, CDIPT, FGD4, TAF5L, PSMC5, STX12, ACTB, SRP72, NUFIP2, NEDD1, DOCK8, PPP2R1A, STAG2, MAP2K4,
RAB21, ARCN1, MELK, WIPF2, RXRB, CDC42, KIF27, ATP6V1B2, SNRPB2, ANXA9, PSAP, SFPQ, PURA, CDC42BPG, SRSF1, FEN1, CBLB, PPM1D, RNF2, GTPBP1, DYNC1LI1, RBM17, EIF3E, TTI1, EIF3G,
GNA11, CTTN, PITPNA, DDX21, ATXN2, UBB, RANBP2, KIRREL1, RAB3GAP2, PHLDA2, PPIA, ARHGAP18, TAF12, SNRNP70, ABCF3, MATR3, DCTN1, ARF4, WDR5, MOSPD2, SYNCRIP, PABPC1, SRSF3, PNN, RPL3,
PSMC2, LRBA, COPS5, RAB8A, HSPA12A, APPL2, BRIX1, OSBPL3, PTPRJ, TRIP13, ACSF2, RBM45, ARHGEF26, DNM1, TLN2, SNX6, CDC16, TFG, MVP, PCNT, HGS, ELMO2, CLASP2, STK24, PSMC6,
ZC3HC1, CDC42SE2, RAD21, EIF2S3, VASP, RFC4, PTK2, IRF9, HNRNPM, SQSTM1, NAGLU, UMPS, VAPA, HOOK1, UNC45A, VPS16, TRIM35, SHOC2, PLEC, USE1, ABCB6, TRAPPC4, HNRNPU, HNRNPA1, SF3A2,
SEPTIN10, AP3B1, COPG2, DDX41, SNRNP40, ERBB3, KNSTRN, IKBIP, PPP1CC, VRK1, RPS18, RACGAP1, ATP6V1H, PIK3C2B, PRPF19, ERCC1, SCAMP2, SPEN, TBC1D15, DNMT1, PTPN18, JAK1, SNX2, NOLC1, ILF2,
MKRN3, NR3C1, OXSR1, USP39, SEC31A, PAK1, EPHB2, COG3, RFX1, LITAF, VAV3, CDC23, RAB11FIP4, SMARCB1, EXOC1, BZW2, DRG1, NELFB, RPS6KA5, RPS14, TMPO, SHD, ABR, PDCD6, SMC1A,
SH3PXD2A, STAB1, RAD18, TANC2, RPL12, PSMD11, CTNND1, TWF1, RPL19, NR2F6, EIF4B, GOSR1, VPS33A, BNIP1, TARDBP, SFI1, CAB39, CCT7, PARVB, ATP6V1E1, PUM2, SRRM1, MYH9, PPFIBP2, RBM7,
EHHADH, OLA1, TPR, USP24, SMARCA2, UBN1, HUNK, SCAMP4, RRM2, ANAPC2, ILF3, STX5, MTREX, AP1B1, TNK1, TM9SF1, FGD3, MED16, THAP1, KIF5B, XRN2, CSTF3, IPO7, SNX14, GMPS,
MTA3, SMARCC2, PABPN1, HSPB1, U2AF1, RAB35, MSH2, NCAPH, ERBIN, DNM3, GAPDH, MCM2, RALA, CALR, TIAL1, PPM1B, CHP1, SNRNP200, NT5DC2, UBD, TAF15, PLIN3, SH3GLB1, PRKAB1, ANAPC1,
SF3B1, STXBP2, MAP2K3, MARK2, SMARCD1, RBM39, SRP68, RIN1, GMCL1, GAREM1, THOC2, SCFD2, GULP1, CPSF7, NUF2, SNX9, EIF5B, SH2D3A, GATAD2A, TUBA1C, CDC20, TNNT3, BID, RAB1A, ARAF,
HNRNPA1L2, SPTBN1, SNAPC4, MORF4L2, BUB1, GEMIN4, ERGIC1, YKT6, TUBGCP3, SNRPD3, YIF1A, RAE1, CDC42BPB, GTF3C1, TRAPPC5, RANGAP1, PTPN6, PDS5A, HSP90AB1, EBNA1BP2, HNRNPR, VAPB, CIB1, PTBP3, MAPK13,
CSRP1, EXOC4, TAP1, FRS2, PUM1, LRRC47, DYNC1LI2, VPS26A, TOM1, FTL, KTI12, INTS3, FANCI, PARP4, STK38, EIF3L, SNUPN, BZW1, ARHGEF10L, RAB43, AQR, OSBPL11, JUN, SNRPA1, PCTP,
USP9X, EXOC7, RFX5, PTBP2, POLR3E, ARF6, EIF2S1, CDS2, POLE, SNX1, TUBA1A, PIGQ, RNF17, ONECUT1, KANSL1, DDB1, RBBP7, TUBB3, CSK, RPS3, HCK, RPL4, GTF3C2, CCNB1, SCYL1,
SPTAN1, SNAP23, COPB1, PSMC1, IGF2BP1, DCTN2, TMOD3, VPS11, ORC2, PRP4K, SETX, NSF, SRSF7, MYO15B, FIG4, EXOC3, DDX47, RFC5, GATAD2B, LANCL1, TRIM74, STX4, HAX1, HNRNPF, XPOT,
MOB1B, RAB2A, RAB5B, CPLX1, NFIC, PMF1, GTPBP4, ZBTB7C, TBC1D9B, TRIM47, SNX17, GOLT1B, DIAPH1, MYO6, DMAP1, YLPM1, VPS39, RPS6KA4, NELFCD, SREK1, VPS45, NR2C2, PRCC, MSH6, RTCB,
ZNF326, SNX15, SNX7, POLR2E, NUDT21, IRS2, PPP5C, CHD4, MAP4K3, FAU, STEAP3, UBL4A, UBAP1, SPAG5, KIF5A, SCAF8, PIK3CA, MLH1, MAGEE2, SACM1L, RAB11FIP3, SNRPE, PDCD6IP, SMC2, CSNK2A2,
FBXO28, POLR2A, SCARB2, METTL13, LAS1L, EEFSEC, STAG1, PIK3R2, LEMD3, SIGMAR1, TLN1, MBD3, SRRM2, ATM, TRIM23, NDC80, GSDME, PLCG1, RBMX, BCLAF1, BLOC1S4, EXOSC6, DDX46, RFC3, ATP6V1A,
PCBP2, CLTA, KCNN4, ELF2, SRSF5, UCHL5, EXOC2, RAB7A, CISD2, ACTR1A, FUS, TRAP1, STX7, NEU1, ATP6V0C, MTA2, ATP5PB, COPS6, YWHAB, OSBPL8, CAPG, FASN, RMND1, PRKAG1, ARHGAP1,
CNOT3, CEP55, VPS35, AP2B1, ARHGAP8, PICK1, PSMD1, EXOC8, SRSF2, CDK5, KPNB1, NISCH, SLAIN2, PPP1CA, STAMBP, KMT2D, GTF3C5, EGF, RPL13, RINT1, G3BP2, XPO5, CNOT12, EP300, FIP1L1,
PTPN9, COPA, SIRPA, ARL2, HLA-B, EPS8L2, MYOF, DDX39A, ADRM1, CUX1, MVB12A, NCAPG, MAPK1, DYNLRB1, RBM15, NCKAP1, LIMS1, VPS36, PIK3R1, ENO1, KPNA2, SLC30A9, ARL15, DDX1, SEC61G,
COPE, LIN7C, GOSR2, NIPBL, RPL7A, VIM, EEF1A1, DHX8, VPS25, CHD7, YY1, WDR33, UBC, DEPDC7, SF3B4, POLD1, USP10, INTS12, GOLPH3, WASL, TNFAIP2, SIN3A, SH2D5, WASH2P, MLKL,
COPB2, PGAM5, SNX5, SF3B2, BCR, SEC16A, HSPA6, HAUS7, MAP4K4, YWHAZ, PDLIM7, SRSF6, DZIP3, IPO9, AP2M1, PAXIP1, ARGLU1, SNTB2, BAG6, NPM1, SOS1, PELP1, MED12L, TOM1L1, EIF3H,
BIN1, PLA2G4A, SEC22B, SEC23IP, RBBP5, RIC8A, ARF5, AP2A2, TBC1D1, TTC19, SPC25, VPS51, TBL1XR1, AP3M1, EHD4, SELENBP1, RBX1, PSEN1, STX3, SNX27, BIRC2, ANAPC7, CARD10, RHOA, CPSF2,
TUFM, RCOR1, NKIRAS2, ERCC6L, RPS27A, SLC25A5, PTBP1, KHDRBS1, POGZ, STAT3, ARFGEF2, TNFAIP8, RNF130, ZWILCH, PSMC3, PBRM1, NUP93, STAM, UPF2, ELAVL1, FGD6, TEC, UBE2Q1, WIPF1, ARID1A,
SUGT1, MRE11, NCAPD2, NUP155, TRMT1L, PTPN1, GAB2, RNF32-DT, LMO7, WIPF3, NEK9, INTS1, EXPH5, CHMP6, DPF2, ACTL6A, EPB41L5, PCF11, DSP, TRIM46, RAB5A, CDK1, GPRC5A, RHOT2, CDK3,
ARL8B, DDX42, RPL22, HIP1R, ARHGEF2, NONO, USO1, PICALM, DTYMK, HNRNPA3, RBM10, PWP1, NIBAN2, MYCBP, FNBP1L, TRIM21, CLN5, RBM4, SH3GL2, DYNLL1, ATG3, ACAD8, ROCK1, ARHGEF1, SEC24C,
HSP90B1, PPFIA1, UBE2M, HNF4A, U2AF2, LENG9, HUWE1, RPL24, UNC93B1, KIF4A, RHOT1, WAPL, WDR6, PELO, HNRNPK, PKP3, RAB9A, IK, NCOR2, SMAD2, SMARCE1, MAP7, ORC3, CCT4, NR2F2,
CPNE3, DDX19A, HNRNPC, TCP1, COPS3, MAPK8, LUC7L2, HAUS1, RPS19, BCL7C, ANXA6, HDAC1, MACF1, MYBBP1A, FLII, RRAS2, PHGDH, CSE1L, PRKDC, PDCD4, ACTR2, SH3GLB2, HSPA5, PRKAR2A, POLD2,
INTS13, KLC4, CAPRIN1, CAPZA1, PRPF3, RNF111, PSTPIP2, PRPF40A, CWC15, CCT3, NAPA, BCAP31, PITPNM1, MAPKAPK2, CNOT1, ABCF1, IST1, RPL23A, SMARCC1, DDX5, RANBP1, SMAD4, YWHAQ, KRT18, YTHDC2,
KNTC1, SNX4, VRK3, AGK, DOCK5, PSMD3, RUVBL2, ELP1, GOLGA7, SNX18, WLS, TUBA4A, PABPC4, ACIN1, BRD7, SNF8, NSUN5, RIOK1, NBN, MAP1S, MVB12B, SCRIB, EIF3I, SNX13, MON2,
GNA14, SND1, BCAS2, TUBGCP4, BABAM1, SEC31B, GADD45GIP1, TBC1D4, MORF4L1, DOCK2, VPS18, CTNNA1, GTF3C3, ERAL1, NAPG, RPS6KB2, COG5, DIAPH3, TGFBRAP1, ATR, CHD3, BRD4, TELO2, BUB1B, HNRNPD,
HNRNPAB, EIF4A1, STAT5A, THRAP3, SRP19, EHMT1, DIDO1, GNAS, ARHGAP17, MGRN1, GJA1, IRS1, PRKAA1, GIT1, DDX6, RAB20, RBM14, SEC61A1, GOLIM4, ZNF638, EPPK1, TAF1, ABI1, ODR4, GSK3B,
GOLPH3L, VTA1, PAK4, FYTTD1, BUB3, LAMTOR3, CHERP, ITSN1, CD2AP, RAB1B, HDAC2, HNRNPA2B1, NAAA, SFT2D2, SKP1, PRPF8, ARHGAP12, MPP2, EXOC6, ZFPL1, DNM2, KPNA1, DDX19B, HIRA, SRSF4,
GOPC, ANKFY1, RBBP6, WDR44, ANXA7, URGCP, TRRAP, RIF1, MAD2L1, GM2A, HDLBP, EIF4A3, SUPV3L1, EHD1, SNRPD1, SNAPIN, WIZ, PTK2B, ROCK2, RUFY1, HAUS3, CLPB, AP2A1, VPS37A, PCYOX1,
SH3BP1, TOX4, HOOK2, ANLN, VPS33B, PDZD8, PFKP, THRB, TRAPPC3, PSMD12, SNAP29, VAC14, KLC1, IPO5, MAP2K7, PTPN23, DYNC1I2, AR, SNRPA, CHD1L, SYK, EXOC5, NUP37, HIC2, SMCHD1,
ERGIC2, MAP4K5, HLTF, ORC1, SEPTIN11, TAF9, HSPA8, NUDC, EDC4, ANXA11, SDF4, ATRX, IMMT, ARFRP1, RNF41, NDUFA13, ALG2, BLOC1S2, VPS28, APBB1IP, XPO1, SMARCAD1, PSMC4, LARP1, TUBB1,
TBC1D10B, RALY, KLC2, CDKN1A, KRT15, GALC, ATP6V1D, XPO7, STXBP3, FDPS, SF3A1, POLR3D, LDLRAP1, RAP1GDS1, TPX2, RPS13, PIK3R3, PLEKHA1, UBA52, FANCD2, THOC1, SCAMP1, WDR18, FERMT1, RNF126,
SCNN1A, GNAQ, RPS6KA3, YWHAG, PLRG1, DTNBP1, RAB13, DDX39B, SEL1L, GRB2, GTF3C4, MDM2, LAMP2, STARD7, MAPK3, WASHC4, HBS1L, AKAP8, CLINT1, STAT6, EPS15L1, WDFY3, WDR26, KIF11, BLOC1S1,
PIK3CB, SRSF11, DAXX, GAB1, STX17, SMN2, BAIAP2, PTP4A1, EXOSC10, LSG1, GRTP1, STK39, AFG2A, EIF3B, SMC4, PIK3AP1, SNX12, AURKA, EFTUD2, UBE2N, DUSP3, PFKM, RAB25, RHEB, PDS5B,
ARL5A, ETV6, ARRDC1, AP1S1, ARAP3, PHLDA3, PUF60, SEPTIN9, RPS25, GCN1, SSUH2, WDFY1, TAOK3, SEC23B, GAREM2, CKAP5, SENP3, TRUB1, LAP3, RHOG, INTS6, VPS29, CTSA, DYNC1H1, INPPL1,
TUBA3E, ATP6V1C2, SHC1, RBBP4, PLEKHF2, THOC7, TTK, GGA1, AATF, WASHC5, TNPO1, GEMIN6, GBA1, RADIL, ADRB2, SUPT16H, CASK, ZFYVE9, DHX15, MAGED2, CHEK1, LRWD1, AURKB, RAD50, STAT5B,
AGER, TTYH2, PTPN12, NEDD4, CNOT10, MTOR, GBF1, HNRNPA0, SYMPK, RPLP0, MED4, MAP2K2, ECSIT, CDC73, PTPN11, NUP153, ITPK1, HTT, NEK6, PSMD2, PPP2R1B, AFG2B, IQGAP1, ERLIN2, COG4,
VCP, MAD1L1, EIF4G2, DNAJC13, FUBP1, NUP107, SEPTIN2, EIF4A2, EWSR1, RSU1, ERRFI1, PCBP1, DOCK1, TXLNA, TUBGCP2, BRD2, CBL, ASAP2, DDX23, NAT10, IRS4, PPT1, FAF1, TUBB, FHOD1,
TJP2, CDK11A, CPSF3, SEPTIN8, SEPTIN7, GNB3, REPS1, SOS2, AHNAK, GSPT1, YWHAE, HSPD1, LRRC40, HNRNPH1, NCOR1, TSC1, ARAP1, ASZ1, ECT2, ETF1, VPS37B, CDKN2AIP, RAP1A, CPSF4, XPO4,
STX18, PSMD13, STOML2, DGKQ, BTAF1, MDN1, SLC25A13, NACC1, CSNK1D, YWHAH, U2SURP, CDC5L, ARHGAP20, SNX8, POLR1C, XPO6, CCT2, SEH1L, GAPVD1, ILK, AP3D1, NRAS, TAGLN2, SLC25A6, KDM1A,
VPS37C, LMNA, RAB18, DLAT, UBA5, RPL31, RB1, STAT1, MAPK14, SYNJ2BP, TAP2, EPB41L3, WDR77, SGK3, LRRC1, GPS2, TUBB4B, TMED1, PRPF6, NRG1, TRAIP, ASAP1, GOLGB1, NFKB2, PLEK2,
RFC2, PACSIN2, SF3B3, ARL6IP1, RAC1, SEC24B, GDI2, CDK12, DNAJA1, LAMP1, CCT5, HIP1
